Organism: Mus musculus (genes given as human orthologs)
Source: Harmonizome dataset Allen Brain Atlas Adult Mouse Brain Tissue Gene Expression Profiles
Set type: tissue
Association: gene-tissue associations by differential expression of gene across tissues
Measurement: gene expression by in situ hybridization

High expression (259):
DPPA2, TMEM255B, IL1RAPL2, OR5AR1, HCAR1, CDC25C, TMEM44, RXFP1, PCDHB12, TMEM236, FDX1, DSC3, DOK5, SLC8B1, SATB1, HSD17B6, SFRP5, GPCPD1, BRD9, GPRASP1, RNF207, RPH3AL, CDC25B, PDE4A, MSR1,
MYBL1, CERCAM, COX4I2, SCO1, CPE, TOP2B, ST3GAL1, NUDT19, UBXN2B, BMP8A, CD44, CEMIP, TRMT9B, POLE, EPHA5, PTH2R, KHDRBS2, HS6ST3, CIP2A, LHX2, PACS1, DCC, XRCC3, CDH20, RARG,
SLC25A45, SLC1A2, CD300LF, KHDRBS3, FBXL5, PLCH1, MAD2L1BP, TERF2, SLMAP, TAFA2, SLAMF6, ABCB7, PKDREJ, VEZF1, CDRT4, RGS18, MYADM, SAMD7, ASAP1, EXOC3L1, RP9, UBE2I, MTMR7, NEUROD6, TCF4,
CCL4, IDH3A, BIK, ARHGEF16, ZBTB16, RSL24D1, UBE2L6, FABP6, GNG12, ZNF729, GRM2, LOC102723545, AP3B2, MDP1, FIZ1, AHRR, TSLP, GXYLT2, C7, BMP4, NT5C1B, RHCG, UMOD, SINHCAF, GJB2,
CA1, SH3BP2, WFDC8, ZMIZ2, BNIP3L, LOXL2, TMEM45B, PLCXD3, PTPRE, GNPDA1, SPIB, RAG1, AKT3, EIF2AK4, TCEAL6, NR3C2, POLR2C, CCNG1, ADCY8, NCEH1, TIPE3, NDEL1, DNM1L, CHL1, CPLX3,
POP4, FLJ22184, E2F8, FOXD1, ADGRA3, DDX19A, DKK3, NOAZFP, NAA20, HTR1A, ATP12A, LRRC8B, RSPO2, VTI1A, CLEC12A, TMEM221, EFR3A, CST6, SLC15A1, RTF2, FOXD3, SPINT1, PKHD1L1, POU5F1, PDLIM1,
SPATA19, ZBTB33, DENND1C, TMEM38A, DTYMK, SPTBN4, RHBDD3, DDX42, PITX3, NLRP6, CD7, ROGDI, CTSG, RNASE12, TRHDE, IER5, SLC16A12, P2RY6, PODNL1, FGF7, GPD2, TLE4, ITGB3BP, TENM4, PLA2G15,
ESCO2, NFKBID, AGBL1, KLHL12, UBE2W, SLC35A1, HP1BP3, SLC14A2, CACNB4, ENTPD8, GOSR1, SIX5, FN1, KNL1, CDK14, TMC1, TGIF2LX, MAPK10, IGDCC3, TRIB2, CDK2, OXGR1, KLF5, ICA1, DKK1,
GALNT18, NOTUM, RNF111, PHAF1, RNF43, OR11L1, MAP3K21, PSD3, CD34, NECAB1, SOBP, GPR161, SBDS, ARX, KNG1, FBXL3, PRSS16, ADGRF2P, PTH1R, ATP10B, HAAO, ANKRD17, ARHGAP28, EFNB1, MRPL55,
ARL6IP5, PPP4R3B, ENOPH1, ARSB, STARD6, LGALS4, CCN1, CASP4, ACOT1, PGM2, BMP3, SLC8A1, TAAR9, TRIM23, PWWP3B, ZNF239, CRX, DGLUCY, ARG2, KIF23, FERD3L, MMP8, NAA16, DUOXA2, SUPT5H,
IL20RB, OMD, UNCX, CBR3, NUP62, GAPDHS, XPOT, CPT1C, SEPTIN6

Low expression (354):
CYTH2, CREBZF, ANKFN1, NOXRED1, CLCA2, CFAP54, MID1, TBC1D10C, PHF6, NSUN4, LIN54, UFSP1, DRD5, UPK3B, RNF152, VPS4B, GPX2, STIL, ZNF217, MMP1, BMX, RASSF6, RPP30, ALOX5, ERP27,
SLC22A24, NRIP2, TAS2R16, ADHFE1, COL6A6, MUSK, RGS9BP, MEIOB, LRRC27, EFHC2, ABT1, ART3, PTBP2, SLC25A34, FCAMR, SLC25A25, CDKL1, MMP15, CASP8AP2, FMNL3, HAPLN2, MESD, BCL2, ZNF503, PSTPIP1,
RHOC, KLHDC8B, SMAD2, DCLRE1B, SOX5, ENPP4, VWDE, TSSK4, PLEKHM3, FAM228A, LANCL3, SLC5A12, E4F1, MRPL19, TRIP11, ORAI1, GLYAT, MMP7, H1-3, MSH5, PTRHD1, FGGY, DYDC2, CST8, TGFBR2,
RAB37, WDFY4, SLC35D2, LOC101929469, OC90, TMC4, MRPL41, UBE2O, OLIG3, FARSA, YTHDC1, DERL3, AVIL, ITGAM, RAD51B, ACRV1, EVX1, ZCRB1, OSTC, BMPR1B, CCDC66, PSMG2, ACACB, POLDIP3, MXD3,
TXNDC8, PM20D2, PPM1N, UPK1B, SHLD1, ADGRF5, NAT1, C16orf54, CLDN12, SPPL2C, RMDN2, BATF, MOSMO, FRS3, GKAP1, ERI1, TPMT, TBX2, ACTL6A, KATNBL1, SPAG7, MAGOHB, SNX8, GHRL, WNT3,
MMEL1, CCL11, TAFA4, MTAP, LRRC30, KPNA7, CFAP161, CHIC2, CAPN5, TCF15, ZBTB14, DTD1, BCL2L13, ZFP30, EOMES, C1orf174, PPFIA1, GPR75, TRPM1, CD300LG, NLRP9, SLC10A7, MAPK12, NAA80, CDR2,
GNG7, IL15RA, ISCU, SIT1, DCUN1D4, PRKCH, CDKL4, SPZ1, SRPK3, SPTSSA, PADI4, SLC18A2, PIGV, CHORDC1, FAM170B, NFATC1, PLEKHG4, SGPP1, FAM81B, PIK3R4, CEP89, SNX29, TRIM26, KLF1, NDUFAF1,
TLL2, B4GALNT2, INTS2, HPSE2, FOLR2, CPSF2, PTK6, ZNF462, PARN, LYPLAL1, ATP11C, DMRTA1, NAV1, FAM151B, EIF4EBP3, STK32A, OR10Q1, SCARA5, CLPTM1, CDV3, SPAG6, KIZ, IL36A, LSM14B, HMGCLL1,
TEAD4, ACMSD, ZDHHC12, SLC5A8, JUND, PGK1, GLT6D1, THUMPD2, NOTCH4, TMEM260, PCYOX1L, CHST7, TASP1, GEN1, DNAJC25, TEX46, TSHB, PGRMC2, CD53, TGDS, PKD2L2, GIP, CHAF1A, CDC50B, NOP9,
LIPT2, LMO1, PAQR5, PDPN, LAMTOR4, DNAI7, SIGIRR, QNG1, HGS, PRPS1L1, ACVR2B, SRD5A3, TMEM67, UTS2, SCN10A, ISL2, NANOS3, SNAPC2, RBM5, CCDC191, SLC35F2, LRRC8C, UBE2V2, SMIM20, TOP3A,
PPP1R3F, BFSP1, RBBP6, ZMPSTE24, LRIF1, NHLRC3, POLD4, FBXO24, VAC14, OR2B11, RANBP17, IBSP, TAPBP, SPDYA, TRPM5, FMO2, FAM227B, QTGAL, RBPJ, LIPT1, RASSF4, SLITRK6, SNRNP48, BANK1, RRM2B,
ANO10, LMCD1, TFPI, ADAMTS1, NODAL, ZNF205, FANCI, DNAJB4, APOL6, RADX, PRRC2C, TRIM39, TJP3, LARS2, GSTCD, HFM1, DGUOK, TIMM23, VCPKMT, SYT15, PLIN3, DDX52, TFE3, FANCM, DRAXIN,
TMEM169, FAM185A, TBK1, NPB, SMURF2, MLANA, ZNF444, SH2B2, TJP1, PDZD7, CLEC10A, CNR2, LAPTM5, TKT, PKN2, TEDC1, TRMT1L, RTN4IP1, TBC1D23, CRPPA, TYW3, CASR, NFATC2, NDC80, FMO5,
TAFA5, OASL, GTF3C6, RIOX1, KANK3, MRGPRX2, KRT5, DHRS13, OR13C8, KLHL1, PMEL, TNKS, NRG2, LPCAT1, SORL1, MROH6, RNF128, IDH2, HEXIM2, PRDX5, TIMCC, NSRP1, RPL8, GFRA3, MYH10,
ZNF208, EIF4G1, IFT122, SNUPN

Gene list: parasubiculum
A transitional zone between the presubiculum and the entorhinal area in the mouse (Paxinos-2001), the rat (Swanson-1998) and the primate (Zilles-1990). Defined on the basis of cytoarchitecture, it is more similar to the presubiculum than to the entorhinal area (Zilles-1990). (from Brain Info) (Uber Anatomy Ontology, UBERON_0004683)
